Organism: Homo sapiens
Source: Harmonizome dataset Pathway Commons Protein-Protein Interactions
Set type: interacting protein
Association: protein-protein associations from low-throughput or high-throughput protein-protein interaction data
Measurement: association by data aggregation

Genes (7):
ELAVL1 GFI1 GIGYF2 MDM2 NRF1 SUZ12 UBC

Gene list: U2AF1L4
U2 small nuclear RNA auxiliary factor 1-like 4.  (NCBI Entrez Gene Database, 199746)
Link: http://www.ncbi.nlm.nih.gov/gene/199746
